syndromic X-linked intellectual disability Pilorge type
Xenopus laevis, Alliance of Genome Resources disease annotations

A syndromic X-linked intellectual disability characterized by global developmental delay with variably impaired intellectual development, speech delay, and behavioral abnormalities including autism spectrum disorder that has material basis in heterozygous or hemizygous mutation in the GLRA2 gene on chromosome Xp22.

Identifier: DOID:0070422
Synonyms: MRXSP; syndromic X-linked intellectual developmental disorder, Pilorge type
Parent terms: is a syndromic X-linked intellectual disability
Evidence codes: IEA electronic annotation

Associated genes (2):
- glra2.L (glycine receptor alpha 2 L homeolog): implicated via orthology, IEA based on GLRA2 (Hsa)
- glra2.S (glycine receptor alpha 2 S homeolog): implicated via orthology, IEA based on GLRA2 (Hsa)
